# Rps6kb1

Organism: Mus musculus
Source: miEAA, miRTarBase mature

microRNAs (6):
mmu-miR-1199-5p mmu-miR-3473c mmu-miR-7a-5p mmu-miR-883a-3p mmu-miR-883a-5p mmu-miR-883b-3p
